Cell type: Glial cell, Brain, Glioblastoma
Species: Homo sapiens
Database: CellMarker 2.0
Cell Ontology: CL:0000125
Papers: Development of a miRNA-controlled dual-sensing system and its application for targeting miR-21 signaling in tumorigenesis. Experimental & molecular medicine 2020 (PMID 33311703) | Multimodal platform for assessing drug distribution and response in clinical trials. Neuro-oncology 2021 (PMID 34383057) | Single-cell landscapes of primary glioblastomas and matched explants and cell lines show variable retention of inter- and intratumor heterogeneity. Cancer cell 2022 (PMID 35303420)
Tissue: Brain
Condition: Glioblastoma

Marker genes (2):
- GFAP (glial fibrillary acidic protein): experiment (PMID 33311703, 35303420)
- SOX2 (SRY-box transcription factor 2): review (PMID 34383057)
